PMC12464728-HSR2-8-e71283-s008.pdf-356-MEF2A_MEF2A
Homo sapiens, Harmonizome dataset Rummagene Transcription Factor Associations 2026

Study: PMC12464728
Set type: transcription factor
Association: gene-transcription factor associations from automated text-mining of biomedical literature
Measurement: association by text-mining

Genes (46):
- ARID3A (AT-rich interaction domain 3A)
- ARID5B (AT-rich interaction domain 5B)
- ATF7 (activating transcription factor 7)
- BHLHE41 (basic helix-loop-helix family member e41)
- CEBPD (CCAAT enhancer binding protein delta)
- DBP (D-box binding PAR bZIP transcription factor)
- E2F3 (E2F transcription factor 3)
- EOMES (eomesodermin)
- EPAS1 (endothelial PAS domain protein 1)
- ETV2 (ETS variant transcription factor 2)
- FOXE1 (forkhead box E1)
- FOXI1 (forkhead box I1)
- GATA3 (GATA binding protein 3)
- GBX2 (gastrulation brain homeobox 2)
- HIF3A (hypoxia inducible factor 3 subunit alpha)
- HOXA1 (homeobox A1)
- IKZF4 (IKAROS family zinc finger 4)
- JAZF1 (JAZF zinc finger 1)
- KLF6 (KLF transcription factor 6)
- MNT (MAX network transcriptional repressor)
- MYBL1 (MYB proto-oncogene like 1)
- MYC (MYC proto-oncogene, bHLH transcription factor)
- MYCL (MYCL proto-oncogene, bHLH transcription factor)
- MYOD1 (myogenic differentiation 1)
- NR1D1 (nuclear receptor subfamily 1 group D member 1)
- POU1F1 (POU class 1 homeobox 1)
- PRDM1 (PR/SET domain 1)
- RUNX2 (RUNX family transcription factor 2)
- SOX9 (SRY-box transcription factor 9)
- SP5 (Sp5 transcription factor)
- TERF2 (telomeric repeat binding factor 2)
- TFEB (transcription factor EB)
- ZBTB7B (zinc finger and BTB domain containing 7B)
- ZNF230 (zinc finger protein 230)
- ZNF341 (zinc finger protein 341)
- ZNF354A (zinc finger protein 354A)
- ZNF442 (zinc finger protein 442)
- ZNF462 (zinc finger protein 462)
- ZNF579 (zinc finger protein 579)
- ZNF589 (zinc finger protein 589)
- ZNF665 (zinc finger protein 665)
- ZNF724 (zinc finger protein 724)
- ZNF799 (zinc finger protein 799)
- ZNF92 (zinc finger protein 92)
- ZNF93 (zinc finger protein 93)
- ZUP1 (zinc finger containing ubiquitin peptidase 1)
